Low frustration tolerance
Homo sapiens, DisGeNET, all sources

UMLS: C0548883
Class: Mental or Behavioral Dysfunction

Score 0.1 to 0.3 (14):
- EIF4G1 (eukaryotic translation initiation factor 4 gamma 1)
- GBA1 (glucosylceramidase beta 1)
- MAOA (monoamine oxidase A)
- KMT2A (lysine methyltransferase 2A)
- SNCA (synuclein alpha)
- KDM5C (lysine demethylase 5C)
- SMC1A (structural maintenance of chromosomes 1A)
- MED12 (mediator complex subunit 12)
- PUF60 (poly(U) binding splicing factor 60)
- DNAJC13 (DnaJ heat shock protein family (Hsp40) member C13)
- GIGYF2 (GRB10 interacting GYF protein 2)
- VPS35 (VPS35 retromer complex component)
- GATAD2B (GATA zinc finger domain containing 2B)
- LRRK2 (leucine rich repeat kinase 2)
